# dGDP biosynthetic process (GO:0006185)

Organism: Mus musculus
Source: miEAA, GO Annotations indirect mature

microRNAs (2):
mmu-miR-9-5p, mmu-miR-190a-5p
